Pathway: Signaling by NOTCH
Species: Rattus norvegicus
Database: Reactome, Enrichment Map gene sets
Identifier: 10186093
Note: members projected from human orthologs

Genes (29):
Adam10, Akt1, Aph1a, Dll1, Dll4, Dtx1, Dtx2, Dtx4, Egf, Egfr, Elf3, Itch, Jag1, Jag2, Ncstn, Notch3, Notch4, Prkci, Psen1, Psen2, Psenen, Rps27a, Tmed2, Ubb, Ubbl1,
Ubc, Wwp2, Ybx1, Ywhaz
